Organism: Macaca mulatta
Source: Gene Ontology annotations
Aspect: biological process
Evidence codes: IEA electronic annotation

Genes annotated directly (1):
- FTO (FTO alpha-ketoglutarate dependent dioxygenase): involved in, IEA

Further genes annotated to more specific terms (1):
- VSTM2A (V-set and transmembrane domain containing 2A)

GO term: regulation of white fat cell proliferation
Any process that modulates the frequency, rate or extent of white fat cell proliferation.
Identifier: GO:0070350
Synonyms: regulation of white adipocyte proliferation; regulation of white adipose cell proliferation
Parent terms: is a regulation of fat cell proliferation
Regulates: regulates white fat cell proliferation
Child terms with annotated genes: positive regulation of white fat cell proliferation (1)
